microRNA set: GO0006884 cell volume homeostasis
Species: Homo sapiens
Database: miEAA, miRWalk GO mature

microRNAs (19):
- hsa-miR-155-5p
- hsa-miR-375-3p
- hsa-miR-124-3p
- hsa-miR-615-3p
- hsa-miR-15b-5p
- hsa-miR-320a-3p
- hsa-miR-16-5p
- hsa-miR-92a-3p
- hsa-miR-335-5p
- hsa-mir-186
- hsa-let-7e-5p
- hsa-miR-150-5p
- hsa-miR-197-3p
- hsa-miR-186-5p
- hsa-miR-1-3p
- hsa-miR-30a-5p
- hsa-miR-23b-3p
- hsa-miR-25-3p
- hsa-miR-98-5p
